endoplasmic reticulum tubular network membrane organization (GO:1990809)
Mus musculus, miEAA, GO Annotations indirect mature

microRNAs (16):
mmu-miR-30e-5p mmu-miR-181a-5p mmu-miR-664-3p mmu-miR-7b-5p mmu-miR-342-3p mmu-miR-182-3p mmu-miR-1969 mmu-miR-301b-3p mmu-miR-758-3p mmu-miR-1298-5p mmu-miR-362-5p mmu-miR-691 mmu-miR-3113-5p mmu-miR-377-3p mmu-miR-3074-5p mmu-miR-19b-3p
